BHLHE23 (basic helix-loop-helix family member e23)
Homo sapiens, ChEA3 tissue library, fibroblast

Content: genes co-expressed with the factor in samples of this tissue

Co-expressed genes (300):
RPL17P19, DNMT3B, KIF26A, RP11-392E22.3, KCNG3, ZSCAN10, MICOS10P4, RP11-427P5.2, RP13-77O11.8, SSX15P, NKX1-1, CBS, MDN1, AC005237.2, RP11-338O1.3, C2CD4C, WNT6, RP5-1087E8.2, PCSK9, PDZD4, SSX1, CRYGFP, TRIM71, RP5-1173P7.1, GAL3ST3,
CHST8, UNCX, RP11-393I23.3, IGSF9B, CACNA1H, MTND1P19, FOXD3, NBEAL2, MTND2P14, LAMA5, ADGRB1, CRHR1, BEND4, WNK2, SPINK14, NRARP, IGF2BP1, EPPK1, FASN, KLRG2, RP11-332E19.1, LY6H, TRIM28, RP11-191H23.1, JPH3,
MTND2P15, ADGRV1, NME1P1, PRSS50, RPS3AP42, N4BP3, RP11-313C15.2, RP11-572C15.3, MYCN, SSTR5, PALD1, ARHGAP45, RP11-846F4.10, RP11-476J6.1, RP11-1070B7.2, SSX19P, ECEL1P1, DLGAP3, TAFA4, FRAT2, RP11-616M22.9, MCRIP2P2, TENT5B, FAM220CP, HELLS,
RHPN1, BHLHA9, PREX2, AC009892.9, TJP3, LIN28A, PIM2, PHF21B, RP11-250H24.2, FGF19, TCP11X1, CBX2, USP9X, CELSR3, SALL4, SEPHS1, RP11-731D1.3, FZD7, AASS, ARHGAP4, CAMSAP3, VASH2, RP11-758M4.3, CECR2, CACNA1B,
SOX2, PHC1, RP11-520B13.8, ZIC3, PCDHA11, SOX8, KB-226F1.5, CDC42BPG, FHIP1A, SALL3, RP5-862P8.2, TRAPPC2P4, NOTCH1, TERF1, CBLC, GPRIN2, OR13H1, LLGL2, RCC2, QTRT1P1, PLEKHG4B, TPPP, PARP1, RP11-561N12.8, JARID2,
TMEM125, CAMKV, RP11-456J20.2, OVOL2, KCNQ2, ADCY5, PRDM14, MCRIP2P1, B4GALNT4, SPTLC1P3, RP11-203P23.2, OR52B1P, SMIM10L2A, RBM47, TEX15, HCFC1, TMEM151B, AC138647.1, NKAIN4, ANKRD30BL, KNDC1, GRID2, ARVCF, NKX1-2, ADD2,
RPL22P22, TNFRSF8, PIF1, GRIK5, GRM4, LRATD2, TMC6, ACVR2B, CCDC88C, CROCC, CELSR2, AC007325.2, HIC2, TMEFF1, IQSEC2, TRBV27, COBL, ARFGEF3, SBK1, AC006390.4, RIMS4, BCR, COL9A3, CD24, PLAAT5,
NMRK2, CRTAC1, JPH1, TBL1Y, RPS6KA1, SPTBN2, RHBDL3, KIF21B, ISYNA1, TLE1, B3GNT7, ALPL, SPINT1, SORL1, DCAF12L1, RCOR2, GALNT17, SYT3, RP11-255A11.4, RP11-7G12.2, GPR139, FRAS1, PTPN6, CGNL1, PCDH1,
TUBBP5, CARMIL3, ARHGEF16, VWDE, RP11-419C19.1, HOOK1, SALL2, LSR, SPSB4, LPCAT1, CUX2, SEMA6A, NIFKP7, RP11-478B11.2, LRRC61, CARMIL2, P2RY1, GABRB3, SLC16A1, ADRA2B, ARID3B, ETV4, RAC3, FGFR2, FGFR3,
AC027612.4, DCP2, SCNN1B, GLDC, AC010975.2, IGSF9, TONSL, DIPK1B, PAWR, IGLCOR22-1, IL17RD, COTL1P2, TUBB2B, H4C4, FGFR4, KCNK5, TC2N, CARD11, APELA, POU5F1, RNF44, RP1-154J13.2, SLC32A1, SYT6, RP11-476M19.1,
LA16C-349E11.1, LIN28B, AFDN, CLDN6, TDRP, RTN4R, CRMP1, CDK18, CILP2, CXADR, UGT1A12P, C1QL2, FZD3, RBM38, CACNG5, OR1AC1P, MAD2L2, COX6CP18, FAM169A, MRPS21P7, AP1M2, SLC25A29, SOX13, USP44, CTD-2275D10.2,
TET1, TPSP2, NUP210, ELAVL2, PRSS29P, PRKDC, POLRMT, PPP1R16B, KDR, RAB11FIP4, SPTSSB, SMPDL3B, TKT, VRTN, ESPN, RASGRP2, BNIP3P17, PLPPR3, CNMD, FREM2, HCN4, USP28, ADGRL1, RP3-344J20.3, VN1R51P
